sterol metabolic process
Xenopus laevis, Gene Ontology annotations

The chemical reactions and pathways involving sterols, steroids with one or more hydroxyl groups and a hydrocarbon side-chain in the molecule.

Identifier: GO:0016125
Synonyms: sterol metabolism
Parent terms: is a steroid metabolic process
Child terms with annotated genes: cholesterol metabolic process (28); sterol biosynthetic process (12); sterol catabolic process (3)
Aspect: biological process
Evidence codes: IEA electronic annotation

Genes annotated directly: acts upstream of or within, IEA (7):
gba1.L mvk.L arv1.S ebp.S ebp.L arv1.L ebpl.S

Further genes annotated to more specific terms (27):
cetp.L, cyp46a1.2.L, cyp46a1.3.L, cyp46a1.L, dhcr7.L, dhcr7.S, erlin2.L, fdxr.L, fdxr.S, insig2.L, lbr.S, lcat.L, lipe.L, lipe.S, lss.S, mvd.L, nsdhl.L, nsdhl.S, pmvk.L, scap.S, sqle.L, sqle.S, star.L, star.S, tm7sf2.L,
XB5992703.L, XB5992703.S
